Organism: Homo sapiens
Source: Harmonizome dataset GO Biological Process Annotations 2025
Set type: biological process
Association: gene-biological process associations from curated gene annotations
Measurement: association by literature curation

Genes (2):
BMP4, SCX

Set: tendon cell differentiation
The process in which a relatively unspecialized cell acquires the specialized features of a tendon cell. Tendon cell are elongated fibrocytes in which the cytoplasm is stretched between the collagen fibres of the tendon. Tendon cells have a central cell nucleus with a prominent nucleolus, a well-developed rough endoplasmic reticulum, and are responsible for synthesis and turnover of tendon fibres and ground substance. (Gene Ontology, GO_0035990)
Link: http://amigo.geneontology.org/amigo/term/GO:0035990
